Organism: Mus musculus
Source: Alliance of Genome Resources disease annotations
Evidence codes: IEA electronic annotation

Associated genes (1):
- Il21r (interleukin 21 receptor): implicated via orthology, IEA based on IL21R (Hsa)

Disease: immunodeficiency 56
A combined T cell and B cell immunodeficiency characterized by B- and T-cell defects including defective class-switched B cells, low IgG, defective antibody response, and defective T-cell responses to certain antigens, and variable dysfunction of NK cells that has material basis in homozygous or compound heterozygous mutation in the IL21R gene on chromosome 16p12.1.
Identifier: DOID:0111982
Synonyms: combined immunodeficiency due to IL21R deficiency; cryptosporidiosis-chronic cholangitis-liver disease syndrome; IL21R immunodeficiency; IL21R-RELATED CONDITION; IMD56; immunodeficiency type 56
Parent terms: is a autosomal recessive disease; is a combined T cell and B cell immunodeficiency
